regulation of glutathione biosynthetic process (GO:1903786)
Mus musculus, miEAA, GO Annotations indirect mature

microRNAs (25):
mmu-miR-124-3p, mmu-miR-1264-3p, mmu-miR-181a-5p, mmu-miR-297b-3p, mmu-miR-301b-3p, mmu-miR-30e-5p, mmu-miR-329-3p, mmu-miR-340-5p, mmu-miR-342-3p, mmu-miR-344d-3p, mmu-miR-344e-3p, mmu-miR-362-3p, mmu-miR-377-3p, mmu-miR-410-3p, mmu-miR-425-5p, mmu-miR-466a-3p, mmu-miR-466d-3p, mmu-miR-466e-3p, mmu-miR-466i-3p, mmu-miR-466l-3p, mmu-miR-466n-3p, mmu-miR-467g, mmu-miR-511-3p, mmu-miR-669m-3p, mmu-miR-760-5p
